Organism: Homo sapiens
Source: miEAA, miRWalk GO mature

microRNAs (24):
hsa-miR-155-5p hsa-miR-26b-5p hsa-miR-338-3p hsa-miR-30d-5p hsa-miR-203a-3p hsa-miR-27a-3p hsa-miR-16-5p hsa-let-7b-5p hsa-miR-186-5p hsa-miR-1-3p hsa-miR-10b-5p hsa-miR-598-3p hsa-miR-92a-3p hsa-miR-15b-5p hsa-miR-330-3p hsa-miR-10a-5p hsa-miR-18a-3p hsa-miR-7-5p hsa-miR-210-3p hsa-miR-877-3p hsa-miR-149-5p hsa-miR-30b-5p hsa-miR-30c-5p hsa-miR-146a-5p

microRNA set: GO0005123 death receptor binding
